Organism: Homo sapiens
Source: Enrichr library Rummagene signatures
Set type: gene sets mined from supplementary tables of open-access papers
Resource: https://rummagene.com/

Labelled down (31):
NDUFS1, FAM3C, CAMK2G, UCHL1, TIMM17A, SH3GL2, PRKACB, KRAS, MAPK1, PRKAR1A, ATP6V0E2, PFKP, COX7A2L, POLR2K, ATP6AP2, NDUFV2, ATP6V0A1, ATP6V1H, UBE2V2, OXCT1, PSMB4, PPP2R5E, INPP4A, GNB5, PSMD1,
CDC27, SLC25A4, SYNJ1, MDH1, PAK3, ATP6V1F

Set: PMC7674452-41598 2020 76891 MOESM1 ESM.xlsx-Enrichment Down-Reg genes-Unnamed 16
Study: PMC7674452
